Organism: Homo sapiens
Source: Harmonizome dataset Allen Brain Atlas Adult Human Brain Tissue Gene Expression Profiles
Set type: tissue
Association: gene-tissue associations by differential expression of gene across tissues
Measurement: gene expression by microarray

High expression (589):
DPM2, TMED6, FAM95B1, WFS1, CRABP2, NGFR, RNF5P1, LHX8, HSD17B6, NPPB, PMS2P2, KRTAP19-5, GPR137B, LOC200726, VMA21, TAL2, FRZB, NAALADL2, PRIMA1, AGGF1, ADH4, RPLP1, AQP10, LYPD1, ECE2,
SLITRK6, ARRB1, BBOF1, DRD3, NT5E, SLC35F6, UBE2F, PANX3, PNKP, THOC6, C1orf50, CADM2, SPATA1, RPS26P11, GAN, NTN3, RAB3B, RPL34-DT, ATP8B4, RPL35, ZRANB3, SLC38A6, SIX3, SLC17A8, MUC3B,
CDC16, H1-9P, LRRC15, RPL32, IL15, CACNG1, GLUD2, GNG7, MIR9-1HG, PRSS35, ASIC2, ALDH6A1, ARX, LNP1, S100A16, GPAT2, CHPT1, STOM, INSYN2A, INPP4B, NFATC4, HPD, LOC100507530, NPHS2, NKAIN3,
ADCY5, PDE10A, CTXN3, OR1S1, DLX6-AS1, CSPG5, RPSAP15, MAJIN, FAM186B, S100Z, NR1I3, LRPAP1, SH3GLB1, SOX30, PDE1B, RPLP0, NEK6, LDAH, PPP1R1B, RPLP2, CIROZ, TKTL1, OSBPL8, OR4A15, TOP1MT,
MIB1, ADORA2A, PDE1C, UNC93B1, CHEK2, CAMKMT, CPZ, RXRG, OR6W1P, RPS24, DCAF13, KATNIP, CHAT, COX7C, SBSN, ACOX1, ALDH7A1, MINDY3, TMEM131L, ALDH2, SLC35G3, CIMIP6, COCH, TNIK, GPR88,
FAM86DP, RPS20, LOC647030, GABRR1, EBF4, SLK, TMEM272, RGS9, RIDA, DRD1, FLJ13224, ADK, STT3B, PCDH10, RRP7A, PDE7B, SLC12A1, EAF2, FAM86B1, RPS27, PTN, CEP85, STRIP2, SVIL, LINC00977,
TTC23, SRI, PPP1R1A, CCDC196, RPL39, CCDC88C, NRN1L, STING1, DHTKD1, IL33, KIR2DL4, TACSTD2, NME9, BUD31, ARVP6125, MTFR1L, EEF1B2, CREG1, FBXO15, FER1L5, MXRA7, UST, MN1, BMP2, RHOBTB3,
CRACR2A, NRAS, TRAF3IP2, SYS1, DLEU7, EPHA5-AS1, CACNG5, ADRA2C, PRKAR2B, GPAM, SLC25A1, LOC100132249, RPS19, COX20, GNAL, LOC646719, RPS17, BORCS6, ASB1, ZNF471, DARS1, RNPC3, MYOZ1, GOLM2, NPY6RP,
PDYN, SLC2A10, FGF13, SLC4A4, DLX6, MRO, CMKLR2, LOC729973, TMEM89, RIPOR3, SYTL4, CFAP68, TNFSF13, SMOX, EGLN1, ATXN3, NCKAP1L, CNN3, IGKV1D-8, CDHR1, PIK3R6, GSTM1, ABHD16B, PFDN5, LIX1L,
SLC16A8, WBP1L, PENK, ALMS1P1, GPC2, RPL37, EIF3H, CROT, SPOCK3, FIGN, ADAR, HTR1D, SORBS1, QRFP, SNHG32, STON2, GSTM2, ANO2, TTN, ALKBH8, ADISSP, CCDC157, UCMA, OTOF, AP3B1,
OBSCN-AS1, HESX1, KY, SMARCD3, LYZL1, P2RY1, NKAIN4, SAA2, RPS9, LOC392196, MUC1, RPL31P11, RNF7, TBC1D22A, MPPED2, IL17RA, TRIM21, PALS2, S100A9, TOMM70, RPS29, ETNPPL, MAGEA6, PHGDH, C3AR1,
SLC32A1, PLPPR1, SERP1, RRP7BP, RAB40AL, DAPL1, JAG1, RPSA, PPP1R3C, NOTCH2NLA, HS6ST2, ALKBH1, CALB1, TTPA, MACROD2, EML1, TDRG1, UBA52, DPYSL5, AMIGO2, SNTB1, ABI3BP, APOC2, PNPLA1, FHL1,
POFUT1, BEST2, FBXL9P, ACRBP, CYP4V2, FLJ38379, ACE2, TRIOBP, POLR2J, LOC440292, RPL30, L3MBTL1, IRF2BPL, TMEM80, ARMH3, DMRTC1, OR7E91P, KCNK5, FAM86B3P, PRSS57, PSMA7, INTS12, GGTA1P, BCL2L10, YWHAE,
HIGD2A, SLC27A5, KL, CES1, SSBP2, SHH, DIAPH2, TYSND1, SMIM30, CSTB, C6orf62, CLEC18B, ANKHD1-EIF4EBP3, GABRE, PTPRZ1, ABCA1, TINCR, CST5, TMEM47, GDPD2, OR10A5, HTR4, ANGPT4, RPS12, GJB6,
PLAC8, CHEK1, ADI1, GPR6, DLX5, XPNPEP3, ARHGAP6, CA12, ZNF518B, LOC441455, BLTP1, DSC2, GSTA2, LPO, SELE, SH3RF2, ZNF860, SARDH, CALU, WDFY3-AS2, OR52B6, INCA1, SCN5A, DRD2, DAG1,
NUS1, MAPK4, SHISA3, PTGDR, DGKK, ZNF84, TMEM45A, PLPP3, COL4A1, OXTR, LHX6, SYNDIG1L, FGF23, TRIP6, PCP4, GPATCH2L, PTGFRN, MGC2889, ACLY, PLXNA3, NTSR2, HHLA2, PRF1, USP24, TAC4,
KRTAP3-1, POU2AF3, KPLCE, ANO3, MYO5B, LINC00574, HCFC1R1, CFTR, NDUFAF8, LOC440173, PPFIA2, BIRC7, MYO3A, FAM149A, KRTAP19-4, CNMD, MEIS2, LOC729458, DOCK7, PALLD, ADHFE1, HUS1, EFNB3, LYPD6, RPL19,
SLC7A11, CNTNAP3, NOBOX, AP3S2, FAM107A, DEFB130A, MMD2, IGFBPL1, HNRNPC, USP18, CTSO, QNG1, ALDH9A1, OR10G8, E2F2, KCNIP1, RAB31, FYN, PRR22, TAS2R50, ZNF736, SOX11, KLK15, RORC, PLIN1,
PPP2R5A, LCN12, GFI1B, MYCNOS, PDGFRA, FCAMR, BCL11B, LOC441228, FAT3, PACRG, EMC6, RDH10, XYLT2, LRRC56, SFN, HTR1E, GPR37L1, KCNJ1, PTTG2, RESP18, GSTM4, ERCC6, CBARP, ANO9, SYCE3,
MYB, OR7E5P, LOC100287015, SLC17A4, GNA12, SLC30A4, DOCK11, SPCS2, WIPF3, RPSAP9, RPL23, SCO1, SAA1, PITPNC1, MAS1L, FBH1, HOXB7, FAM78B, CFAP97D1, FUT7, GRAMD2B, ITGA9, TMEM174, SOX21, NEIL2,
SLURP1, COL25A1, FXYD3, SUPT20H, ASCC3, EYA2, TTC28, MAT1A, RIPOR2, CLDN23, FAAH, PWWP2B, LOC646999, MAPKAP1, SERF1B, LPAL2, COL1A1, KCNH4, DYNLL2, CREB3L2, GUSBP11, ETFA, PRKCH, ANKRD31, TBL1X,
ETFBKMT, RPS6KA6, ROPN1B, TMEM91, BAG1, RD3, CYBRD1, SMIM20, PRDM10-DT, PPP2CB, MEST, IDO1, PRTFDC1, ASTL, RLIM, GALNT1, RFX4, RPS18, ATE1, IGFN1, TRPM5, OCLN, LRTOMT, TOMM7, TBX6,
SLC1A4, AQP4, C12orf75, APOE, TSPAN3, EPB41L2, IL21R, GP1BA, SH2D2A, PIERCE1, GHRLOS, BMPR1B, CHRNA9, RPGRIP1, PTPN11, CARF, GMDS, FOXO1, ARG2, MYORG, PPP1CB, LIPT2, HEXA-AS1, HSPB9, FBXL7,
FCGBP, HNF1B, AIFM2, RENBP, RBM12B-AS1, ABHD17C, UQCRB, TEKTL1, RRAS2, RAMP1, MSRB2, NXT2, PTTG1, IL18R1

Low expression (708):
SCARF2, SPPL2B, PDXDC1, AAAS, NHLRC4, PRSS36, LOC645181, PRCD, SPEM2, GOLGA5, KIAA0232, BTNL2, KCNJ4, MED7, TGOLN2, LARP1BP1, GMEB2, TBP, ZNF784, PHOX2A, LMNB2, HPS3, CCNF, GPR153, CDC42EP5,
GAREM1, CPN2, TCP10L3, ZSCAN10, MON2, DTX4, BCAR1, UTS2R, KLLN, CDC42SE1, KIAA1586, HMGB1P16, CHIC2, SCX, TGM1, WDR70, SVBP, GID4, SCRT2, LINC00615, BORCS8-MEF2B, CFDP1, SUSD6, FAR2P1, LCE5A,
PLS1, BEND3, DUX4L15, GP9, LLPH, CCDC186, BICRAL, PRDM1, PLPP7, C9orf40, FSAF1, UBE2Q1, CCDC62, LINC00663, HOXD9, C17orf58, FBXL19-AS1, ENSAP3, TK2, LBX1, PRKRA, INTS4P2, ABCA7, ANXA7, NCOR1P1,
HILPDA, PTGIR, LOC339059, ST3GAL6, CDC5L, ZNF280C, PA2G4, KLHL34, PCNA, AFF3, MTERF1, KRTAP5-AS1, MCF2L-AS1, FASTKD5, ANKRD37, USP27X-DT, RC3H1, RASSF1, CDKL3, HLF, LRTM3, PCYT2, ALG10, IFNE, FLJ11292,
SLC25A2, PHF6, HR, USP49, NAA60, ALPL, ZNF585A, SLC5A2, PABPN1L, TCEA2, SPTSSB, HES7, PLPP6, CENPBD1P, SPRR3, ANXA2R, MNAT1, ATP5PDP3, C14orf119, CDK9, TBK1, CASKIN1, DHX35, GUCA1B, PSMC1P4,
LOC439951, ACSL5, ETAA1, KIAA2013, CFAP46, FAM241A, DPM1, RNGTT, TRIAP1, S100A3, ZBTB9, MIX23, TRIM23, ABCA4, C8orf76, EIF1B, CWC25, ODAD1, DPPA5, TUBGCP4, LOC646903, ZNF2, GAPVD1, APAF1, PPIL2,
LOC649305, EVI5, ZNF75D, TOM1L1, TLE3, USP28, UTS2, ZBTB7C, PLA2G15, M1AP, CNOT9, MPDZ, SCAF4, RHBDL3, SNRPCP2, EIF4A1P4, IFT172, C2CD3, SCNN1G, ENO3, FAM135B, SPRY4, RAB28, USP6, TMCO6,
AKR7A2P1, ARAP3, ZNF207, ASB8, IER5, CHST8, CKAP4, ENPP5, MYSM1, LOC100289143, MCF2L, ACAD8, ZNF143, CRIPTO, LINC01560, SLC66A1, CIAO3, ZNF408, RAD52, ZNF554, DUXAP10, THAP1, APTX, HBS1L, STX3,
TCP10L, COQ4, SRPRA, EEFSEC, SLC25A52, SART1, CNGA3, MACROD1, YAF2, RASIP1, GPATCH8, ITGA4, CTCF, OSM, BAG5, SYCP2, RUMY4, GOT1L1, EEF1DP3, CAND1, COG3, CRYGS, PDZD7, POLH, ABCA11P,
ANKK1, COX11, ARMC8, SLC10A3, KIAA1143, RDH13, RMDN3, ELP5, ATF6, ZSCAN31, PRSS55, TREX1, ORC4, XPC, DSTYK, GEMIN6, CCT4, CWF19L1, LUM, AGAP11, HSPA1L, CDAN1, BRPF1, SLC35G4, ZNF814,
TNRC6B, SLCO4A1, ORMDL1, SLC9B2, SLC43A2, CYP3A7, ADSS2, ZNF267, DDX47, SLC16A7, MTPAP, ZW10, LOC729141, PSMD11, HGS, C2orf42, CHST5, NFKBIA, COPS7A, RNF139, RANBP1, CXXC5, LINC02907, APOO, NRN1,
TEX13B, NMRK1, FCRLB, MICALL2, LIF, CDK7, FOXA3, RSRC2, OR2T4, NLRP2, HPSE, PRKAB2, SSC5D, CTNNBL1, BMP3, GNL2, SLC35E3, DNAJC17, TCP1P3, POLD3, HAND2, ELAVL4, EEF2K, BNIP3, SLC35G5,
MYH11, DPY19L1, PRUNE1, SEPHS2, NKX2-5, GDPD1, A4GALT, GPR180, ZNF738, NOP56P2, SPRED2, ZNF676, THAP7-AS1, DDX27, CDS1, KIF2C, TAF5, NHLH2, LRRC70, MTHFR, GOLGA2P5, FBXW10, HERPUD1, MYO1C, CARS1,
HMGN3, ODF4, PPIEL, APBA3, FBXO33, KLF11, ZBTB39, SLC39A14, ZBED8L, CLK3, GTF2A1, RPS6KA4, GPR171, ZNF696, ATP6V0E2, INIP, TMEM161A, MRPL53, CA10, COX7A1, CCIN, CPEB3, DHRS7B, AZIN2, GOLGA6C,
UBE2QL1, CWC22, ADRM1, ZSCAN1, CDK12, SOSTDC1, CCNQP1, TMEM45B, FRS3, MED29, TYW1, GAS2L1P2, MTMR14, ZNF90, NDUFB4, DNASE1L2, SCN10A, KLHL18, IFFO2, SIDT1, ABCA5, VAMP4, PIGK, MAB21L2, LOC100133150,
CNOT6L, EMC1, KCTD15, LCMT2, ADAMTS7, DFFB, ARRDC3, GNPNAT1, PRC1, ZNF425, PHETA1, FLJ32790, KRTAP12-1, INSIG2, GTF2F1, PRDX3, C20orf203, CTSA, DNAJB14, TMEM138, FLII, GALR3, GPR135, CGGBP1, RSL24D1P11,
STIP1, CLUL1, SBF1, GNRH2, TBCC, SEC24C, TET3, MAP3K6, LINC00324, CTAGE6, IFRD1, OR10K1, DOCK3, ING1, CTR9, ZNF702P, FAM53C, PIK3R4, KRTAP4-1, CEMIP2, MAGOHB, WRAP73, AUNIP, TPM2, GPR137C,
API5, PPID, C8orf58, YME1L1, CCDC12, NUP160, DHX8, PLEKHG2, RNPEPL1, COLQ, EXD1, USP32P2, FBXO48, GOLGA2P11, NPPC, ACTR6, SOX12, SLC25A25, PMPCB, SMARCC2, TTLL3, ILDR1, DAXX, PCDHB3, FCMR,
STK38L, EFR3A, LINC00312, PKP3, EPHA1, LINC02694, KBTBD3, CDADC1, GDNF, TRMT2B, LAMA2, ZBTB38, SRSF2, SPINT1, LOC643441, VPS39, TMEM163, SLC4A1AP, CHMP5, CPEB1, SIRT4, SMU1, ALPG, SYCE1, DBIL5P,
BBS7, GOLGA2, SLC39A2, CSK, RNF111, GPR161, DERL2, FUCA1, FAM90A1, NFKBIE, LOC100132705, SS18L1, CEP170, FARSA, ANKRD11, ZDHHC14, DDHD1, HGD, KANSL2, OGFR, INAFM1, ZNF253, FAM220A, IWS1, PTPRB,
OTUB1, KAT2A, KCNN2, ADCYAP1, ZNF205, TOP3A, TFRC, OR2T27, TSLIG1, VCL, UBC, HM13, PRSS33, LOC100132240, KCNAB3, LOC441124, TPD52L2, C1QTNF7, POLD1, TRAP1, TBKBP1, FSD1, SMARCE1, NAPG, TERF1,
CALHM2, STARD3, OSTN, KCNJ3, NQO2, KRTAP19-2, MIGA1, OXCT2, ARHGEF28, GPR15LG, NAP1L6P, EIF2AK3, YIPF5, ARFIP2, LIG4, OR4N3P, ZC3H12A, ABHD10, POPDC2, IER2, DCBLD1, TIGD2, ENTPD7, FCRL6, CAPN5,
METTL25B, KRTAP5-6, PI4K2A, BEAN1, KRI1, CRTC1, MRPL9, CRYGN, TUBGCP3, TFB1M, POLE, CD300C, SORL1, MOSMO, DOCK9, FAM216A, AUP1, YEATS4, SPRYD7, KIAA1614, RBP2, SRPK3, KCNK10, PRP4K, ATG2B,
CACTIN, CTU2, EPDR1, PRKY, GRIA4, KPNA6, COA7, GADD45B, TRPC4AP, FOXD4, VPS8, UPF1, ABCC1, CCHCR1, LTV1, PHF20, RHO, ARL4C, SUPT7L, HSFX1, LOC100129138, ATXN2, ABCF2, MLXIPL, COX8C,
TENT4B, FLJ21408, NEU3, PRAC1, TUB, ATR, ESS2, NPM1P39, TMEM161B, OSBPL6, RINT1, CDK1, GRWD1, APOL1, BAAT, DHRS12, EXD3, RNF44, PI4KB, EFCC1, MYL3, SAMHD1, UPK3A, NUP58, ULK2,
WARS2, SUMO1P1, ASGR2, HAUS7, ITGA3, KIF18B, YIPF2, IFFO1, SEZ6L2, ZNF486, RPA1, TTLL12, OCEL1, TRPC6, ORC6, OLFML2A, DNAJC9, BICDL1, ZNF287, PIM1, HSF4, ZNF669, SENP6, ARHGAP29, HPF1,
SLC4A5, ALOX12B, FBXO31, EDC4, ZNF782, STAM, COG4, NKAPL, LOC442572, SNX30, STPG1, SCAP, SLC35A1, ABCA10, HYMAI, CRKL, LOC729603, F7, IFT56, VPS11, RGS6, ANP32A-IT1, LOC729164, CFAP410, RTN4IP1,
UTS2B, RPGR, CATSPERQ, PHC2, UBE2D4, UCHL5, DUSP4, PSMC1P9, CDYL, NPIPB15, TIMM44, RILPL1, MYEF2, LOC401913, QRICH1, TMEM109, PPM1G, CHD1L, ZFAND2B, FAM182A, SNX9, DAAM1, ARMCX4, ZNF730, DRD4,
GPA33, RDH5, BDNF, C8orf34, KLF3-AS1, NOSIP, NR1H2, GPR85

Gene list: substantia innominata, right
